transaminase activity
Rattus norvegicus, Gene Ontology annotations

Catalysis of the transfer of an amino group to an acceptor, usually a 2-oxo acid.

Identifier: GO:0008483
Synonyms: aminotransferase activity
Parent terms: is a transferase activity, transferring nitrogenous groups
Child terms with annotated genes: N2-acetyl-L-ornithine:2-oxoglutarate 5-transaminase activity (1); L-ornithine transaminase activity (1); O-phospho-L-serine:2-oxoglutarate transaminase activity (1); L-kynurenine:2-oxoglutarate transaminase activity (5); 4-aminobutyrate:2-oxoglutarate transaminase activity (1); (S)-3-amino-2-methylpropionate:2-oxoglutarate transaminase activity (1); (R)-3-amino-2-methylpropionate:pyruvate transaminase activity (1); L-kynurenine:glyoxylate transaminase activity (2); L-2-aminoadipate:2-oxoglutarate transaminase activity (1); (2S)-2-aminobutanoate:2-oxoglutarate transaminase activity (1); amino acid transaminase activity (17)
Aspect: molecular function
Evidence codes: IDA direct assay; IEA electronic annotation; ISO sequence orthology; TAS traceable author statement

Genes annotated directly (4):
- Agxt (alanine--glyoxylate aminotransferase): enables, ISO
- Kyat3 (kynurenine aminotransferase 3): enables, ISO
- Kyat1 (kynurenine aminotransferase 1): enables, IDA PMID:7796908
- Aadat (aminoadipate aminotransferase): enables, TAS PMID:7493966; IEA

Genes annotated directly: enables, IEA (8):
- ENSRNOG00000064101
- Got1 (glutamic-oxaloacetic transaminase 1)
- Got1l1 (glutamic-oxaloacetic transaminase 1-like 1)
- Got2 (glutamic-oxaloacetic transaminase 2)
- Gpt (glutamic--pyruvic transaminase)
- Gpt2 (glutamic--pyruvic transaminase 2)
- Oat (ornithine aminotransferase)
- Tat (tyrosine aminotransferase)

Further genes annotated to more specific terms (9):
Abat, Agxt2, Bcat1, Bcat2, Cisd1, Gfpt1, Gfpt2, Mgat4a, Psat1
